GO term: interleukin-33 receptor activity
Species: Bos taurus
Database: Gene Ontology annotations
Description: Combining with interleukin-33 and transmitting the signal from one side of the membrane to the other to initiate a change in cell activity.
Identifier: GO:0002114
Synonyms: IL-33 receptor activity; IL-33R
Parent terms: is a cytokine receptor activity
Aspect: molecular function
Evidence codes: IEA electronic annotation

Genes annotated directly (2):
- IL1RAP (interleukin 1 receptor accessory protein): enables, IEA
- IL33R (interleukin 33 receptor): enables, IEA
